# propionyl-CoA biosynthetic process

Organism: Canis lupus familiaris
Source: Gene Ontology annotations
Aspect: biological process
Evidence codes: IEA electronic annotation

The chemical reactions and pathways resulting in the formation of propionyl-CoA.

Genes annotated directly (1):
- ACAT1 (acetyl-CoA acetyltransferase 1): involved in, IEA

Identifier: GO:1902860
Synonyms: propionyl-CoA anabolism; propionyl-CoA biosynthesis; propionyl-CoA formation; propionyl-CoA synthesis
Parent terms: is a fatty-acyl-CoA biosynthetic process; is a propionyl-CoA metabolic process
